Organism: Caenorhabditis elegans
Source: Alliance of Genome Resources disease annotations
Evidence codes: IEA electronic annotation

Associated genes (2):
- fipp-1 (Pre-mRNA polyadenylation factor Fip1 domain-containing protein): implicated via orthology, IEA based on FIP1L1 (Hsa)
- ver-1 (Protein ver-1): implicated via orthology, IEA based on PDGFRA (Hsa)

Further genes annotated to more specific terms (1):
- adm-2 (Disintegrin and metalloproteinase domain-containing protein adm-2)

Disease: hypereosinophilic syndrome
A leukocyte disease that is characterized by high numbers of eosinophils which over time enter various tissues, eventually damaging organs.
Identifier: DOID:999
Synonyms: eosinophilic leukemia; Eosinophilic Leukemias; eosinophilic leukocytosis; HES; Hypereosinophilic Syndromes; Loeffler's endocarditis
Parent terms: is a syndrome; is a Eosinophilia
Child terms with annotated genes: pulmonary eosinophilia (1)
